Structure: temporal bone
Species: Mus musculus
Database: Alliance of Genome Resources curated wild-type expression
Identifier: EMAPA:17682
Parent terms: is a head bone; part of cranium
Child terms with annotated genes: temporal bone petrous part (178); temporal bone squamous part (10); zygomatic process (2); temporo-mandibular joint (12); tympanic ring (7)
Aspect: anatomical structure

Genes expressed here (168):
- 2310057M21Rik: (TS23, RNA in situ) PMID:21267068
- Abtb1: (TS23, RNA in situ) PMID:21267068
- Acsbg1: (TS23, RNA in situ) PMID:21267068
- Actrt2: (TS23, RNA in situ) PMID:21267068
- Arf2: (TS23, RNA in situ) PMID:21267068
- Arnt: (TS27, RNA in situ) PMID:12502753
- Asf1b: (TS23, RNA in situ) PMID:21267068
- Bhlhb9: (TS23, RNA in situ) PMID:21267068
- Bmp3: (TS23, RNA in situ) PMID:21267068
- Bora: (TS23, RNA in situ) PMID:21267068
- C1qtnf2: (TS23, RNA in situ) PMID:21267068
- Ccl27a: (TS23, RNA in situ) PMID:21267068
- Ccl27al: (TS23, RNA in situ) PMID:21267068
- Ccn2: (TS23, RNA in situ) PMID:21267068; (TS24, RNA in situ) PMID:15981023; 2 more
- Cd248: (TS23, RNA in situ) PMID:21267068
- Cd36: (TS23, RNA in situ) PMID:21267068
- Cd59a: (TS23, RNA in situ) PMID:21267068
- Cdkn3: (TS23, RNA in situ) PMID:21267068
- Cfap119 (cilia and flagella associated protein 119): (TS23, RNA in situ) PMID:21267068
- Chad: (TS23, RNA in situ) PMID:21267068
- Clint1: (TS23, RNA in situ) PMID:21267068
- Col10a1: (TS22, RNA in situ) PMID:15981023; (TS24, RNA in situ) PMID:15981023; 2 more
- Col1a1: (TS26, RNA in situ) PMID:8204907; (TS26, RNA in situ) PMID:22427063
- Col20a1: (TS23, RNA in situ) PMID:21267068
- Col24a1: (TS24, RNA in situ) PMID:12874293
- Col27a1: (TS23, RNA in situ) PMID:21267068
- Col2a1: (TS24, immunohistochemistry) PMID:9449075; (TS26, RNA in situ) PMID:8204907; 2 more
- Col9a1: (TS23, RNA in situ) PMID:21267068
- Col9a3: (TS23, RNA in situ) PMID:21267068
- Commd9: (TS23, RNA in situ) PMID:21267068
- Cops5: (TS23, RNA in situ) PMID:21267068
- Crygd (crystallin, gamma D): (TS23, RNA in situ) PMID:21267068
- Csrp2: (TS23, RNA in situ) PMID:21267068
- Cyfip2: (TS23, RNA in situ) PMID:21267068
- Dct: (TS23, RNA in situ) PMID:21267068
- Deaf1: (TS23, RNA in situ) PMID:21267068
- Efemp1: (TS22, RNA in situ) PMID:12915309
- Efna1: (TS27, RT-PCR) PMID:12684176
- Efna2: (TS27, RT-PCR) PMID:12684176
- Efna3 (ephrin A3): (TS27, RT-PCR) PMID:12684176
- Efna5: (TS27, RT-PCR) PMID:12684176
- Efnb1 (ephrin B1): (TS27, RT-PCR) PMID:12684176
- Efnb2: (TS27, RT-PCR) PMID:12684176
- Efnb3: (TS27, RT-PCR) PMID:12684176
- Eif2b1: (TS23, RNA in situ) PMID:21267068
- Epha2: (TS27, RT-PCR) PMID:12684176
- Epha3: (TS27, RT-PCR) PMID:12684176
- Epha4: (TS27, RT-PCR) PMID:12684176
- Epha5 (Eph receptor A5): (TS27, RT-PCR) PMID:12684176
- Epha6: (TS27, RT-PCR) PMID:12684176
- Epha7: (TS27, RT-PCR) PMID:12684176
- Epha8: (TS27, RT-PCR) PMID:12684176
- Ephb1: (TS27, RT-PCR) PMID:12684176
- Ephb2: (TS27, RT-PCR) PMID:12684176
- Ephb3: (TS27, RT-PCR) PMID:12684176
- Ephb4: (TS27, RT-PCR) PMID:12684176
- Ephb6: (TS27, RT-PCR) PMID:12684176
- Erg: (TS23, RNA in situ) PMID:21267068
- Evc: (TS23, RNA in situ) PMID:19251731
- Evc2: (TS23, RNA in situ) PMID:19251731
- Fgf1: (TS27, RT-PCR) PMID:11335076; (TS21, RT-PCR) PMID:11335076; 2 more
- Fgf2: (TS23, RT-PCR) PMID:11335076; (TS21, RT-PCR) PMID:11335076; 2 more
- Fgf3: (TS20, RT-PCR) PMID:11335076; (TS23, RT-PCR) PMID:11335076; 2 more
- Fgf7: (TS20, RT-PCR) PMID:11335076; (TS27, RT-PCR) PMID:11335076; 2 more
- Fgf8: (TS27, RT-PCR) PMID:11335076; (TS20, RT-PCR) PMID:11335076; 2 more
- Fgfr1: (TS27, RT-PCR) PMID:11335076; (TS23, RT-PCR) PMID:11335076; 2 more
- Fgfr2: (TS21, RT-PCR) PMID:11335076; (TS20, RT-PCR) PMID:11335076; 2 more
- Fgfr3: (TS20, RT-PCR) PMID:11335076; (TS23, RT-PCR) PMID:11335076; 2 more
- Fgfr4: (TS23, RT-PCR) PMID:11335076; (TS21, RT-PCR) PMID:11335076; 2 more
- Fkbp11: (TS23, RNA in situ) PMID:21267068
- Fkbp9 (FK506 binding protein 9): (TS23, RNA in situ) PMID:21267068
- Flnb: (TS23, RNA in situ) PMID:21267068
- Foxc2 (forkhead box C2): (TS23, RNA in situ) PMID:21267068
- Foxp1 (forkhead box P1): (TS23, RNA in situ) PMID:21267068
- Frmd8: (TS23, RNA in situ) PMID:21267068
- Fry: (TS23, RNA in situ) PMID:21267068
- Gpa33: (TS23, RNA in situ) PMID:21267068
- Gprin1 (G protein-regulated inducer of neurite outgrowth 1): (TS23, RNA in situ) PMID:21267068
- Gpx7 (glutathione peroxidase 7): (TS23, RNA in situ) PMID:21267068
- Gsc: (TS22, RNA in situ) PMID:25902370; (TS20, RNA in situ) PMID:25902370
- Gucy1a1: (TS23, RNA in situ) PMID:21267068
- Hand2: (TS26, RNA in situ) PMID:12729557
- Hip1r: (TS23, RNA in situ) PMID:21267068
- Ifi205: (TS23, RNA in situ) PMID:21267068
- Kif5a: (TS23, RNA in situ) PMID:21267068
- Klf9: (TS23, RNA in situ) PMID:21267068
- Lgals3 (lectin, galactose binding, soluble 3): (TS22, RNA in situ) PMID:7655085
- Loxl3: (TS23, RNA in situ) PMID:21267068
- Lrrcc1: (TS23, RNA in situ) PMID:21267068
- Ltv1: (TS23, RNA in situ) PMID:21267068
- Lypd10: (TS23, RNA in situ) PMID:21267068
- Mapk13: (TS23, RNA in situ) PMID:21267068
- Megf6: (TS23, RNA in situ) PMID:21267068
- Mir140: (TS23, RNA in situ) PMID:21267068
- Mir199a-1: (TS23, RNA in situ) PMID:21267068
- Mir199a-2: (TS23, RNA in situ) PMID:21267068
- Mir292: (TS23, RNA in situ) PMID:21267068
- Mir331: (TS23, RNA in situ) PMID:21267068
- Mir339: (TS23, RNA in situ) PMID:21267068
- Mir34b: (TS23, RNA in situ) PMID:21267068
- Mir34c: (TS23, RNA in situ) PMID:21267068
- Mir350 (microRNA 350): (TS23, RNA in situ) PMID:21267068
- Mir370: (TS23, RNA in situ) PMID:23399934
- Mir409: (TS23, RNA in situ) PMID:21267068
- Mir412: (TS23, RNA in situ) PMID:21267068
- Mir450-1: (TS23, RNA in situ) PMID:21267068
- Mir450-2: (TS23, RNA in situ) PMID:21267068
- Mir455: (TS23, RNA in situ) PMID:21267068
- Mir470: (TS23, RNA in situ) PMID:21267068
- Mir484: (TS23, RNA in situ) PMID:21267068
- Mir485: (TS23, RNA in situ) PMID:21267068
- Mir493: (TS23, RNA in situ) PMID:21267068
- Mir503: (TS23, RNA in situ) PMID:21267068
- Mir505: (TS23, RNA in situ) PMID:21267068
- Mir509: (TS23, RNA in situ) PMID:21267068
- Mir540 (microRNA 540): (TS23, RNA in situ) PMID:21267068
- Mir615: (TS23, RNA in situ) PMID:21267068
- Mir668: (TS23, RNA in situ) PMID:21267068
- Mir676: (TS23, RNA in situ) PMID:21267068
- Mir697: (TS23, RNA in situ) PMID:21267068
- Mir700: (TS23, RNA in situ) PMID:21267068
- Mir721: (TS23, RNA in situ) PMID:21267068
- Mir742: (TS23, RNA in situ) PMID:21267068
- Mir743b: (TS23, RNA in situ) PMID:21267068
- Mir763: (TS23, RNA in situ) PMID:21267068
- Mir770: (TS23, RNA in situ) PMID:21267068
- Mir93: (TS23, RNA in situ) PMID:21267068
- Mlec: (TS23, RNA in situ) PMID:21267068
- Mrc2: (TS23, RNA in situ) PMID:21267068
- Ncmap: (TS23, RNA in situ) PMID:21267068
- Nkx3-2: (TS25, RNA in situ) PMID:14973294; (TS20, RNA in situ) PMID:14973294
- Noa1: (TS23, RNA in situ) PMID:21267068
- Nutf2: (TS23, RNA in situ) PMID:21267068
- P4ha3: (TS23, RNA in situ) PMID:21267068
- Pcdhga12: (TS23, RNA in situ) PMID:21267068
- Pde1b: (TS23, RNA in situ) PMID:21267068
- Pdx1: (TS23, RNA in situ) PMID:21267068
- Pebp4 (phosphatidylethanolamine binding protein 4): (TS23, RNA in situ) PMID:21267068
- Pfkfb3: (TS23, RNA in situ) PMID:21267068
- Pfkl: (TS23, RNA in situ) PMID:21267068
- Prkd3: (TS20, immunohistochemistry) PMID:18439271
- Ramp1: (TS23, RNA in situ) PMID:21267068
- Rcn2: (TS23, RNA in situ) PMID:21267068
- Reln: (TS20, RNA in situ) PMID:9337136
- Rgs7: (TS23, RNA in situ) PMID:21267068
- Runx2: (TS24, immunohistochemistry) PMID:25511173
- Scrg1: (TS23, RNA in situ) PMID:21267068
- Sdc2: (TS23, RNA in situ) PMID:21267068
- Shc2: (TS23, RNA in situ) PMID:21267068
- Slc7a1: (TS23, RNA in situ) PMID:21267068
- Slfn2: (TS23, RNA in situ) PMID:21267068
- Snx5: (TS23, RNA in situ) PMID:21267068
- Ss18l2: (TS23, RNA in situ) PMID:21267068
- Stat4: (TS23, RNA in situ) PMID:21267068
- Stk35: (TS23, RNA in situ) PMID:21267068
- Stk36: (TS23, RNA in situ) PMID:21267068
- Stmn3: (TS23, RNA in situ) PMID:21267068
- Tgfbi: (TS25, RNA in situ) PMID:12963107
- Tmsb15l: (TS23, RNA in situ) PMID:21267068
- Tnc: (TS23, RNA in situ) PMID:21267068
- Tnmd: (TS23, RNA in situ) PMID:21267068
- Trip10: (TS23, RNA in situ) PMID:21267068
- Trmt10a: (TS23, RNA in situ) PMID:21267068
- Trmt10c: (TS23, RNA in situ) PMID:21267068
- Trpv4: (TS23, RNA in situ) PMID:21267068
- Unc5a: (TS23, RNA in situ) PMID:21267068
- Vasn: (TS23, RNA in situ) PMID:21267068
- Zcchc3 (zinc finger, CCHC domain containing 3): (TS23, RNA in situ) PMID:21267068

Further genes annotated to more specific terms (182):
Itga10, Zfp553, E330013P04Rik, Fbln2, Rab11fip4, Adrm1, Zfp469, Haus4, Cebpz, Pip4k2b, Epyc, Prg4, Tspan3, Bmp5, Siah2, Cadps2, Id3, Atp6v0a2, Cbx1, Caly, Pop5, Unc5cl, Bgn, Tut7, P3h1,
Col19a1, Zc3h18, Zc3h7a, Gask1a, Scn5a, Ndufb2, Copb1, Ing4, Bglap2, Gpr19, Nefl, Scube3, Scd3, Pycr1, Fzr1, Pop4, Scx, Pthlh, Gli1, Ets2, Kank1, Tmc5, Crispld1, Il17rc, Fmod,
Wscd2, Tnfsf4, Plod2, Cenps, Fzd9, Cldn11, Ubxn10, Cadm2, Eme1, Clca3a1, Wwp2, Rit1, Cytl1, Arf4, Slc22a6, Mdfi, Fam174b, Klf2, Mettl22, Smo, Upk2, Pde11a, Klf15, Ebi3, Nrf1,
Ttc16, Cmtm5, Tmc1, Zfp445, U2af1, Tmem25, Lepr, Colec12, Wwox, Ndufv2, Gale, Tgfa, Lars1, Dcn, Tmem97, Zfp932, Col4a6, Itpr3, Avil, Mir300, Cd70, Nans, Slc26a2, Mapk8ip2, Foxi1,
Pik3c3, Bcl9l, Grem1, Ces1g, Tram2, Kcnmb1, Stk32b, Mospd2, Kdelr3, Spmip6, Ssr1, Tnfsf12, Mir501, Marchf2, Plekhb1, Stard3nl, Adgra3, Gxylt2, Cthrc1, Cit, Fbln1, Sox9, Nexmif, Klk7, Cd44,
Tnfaip1, Pou3f4, Cul7, Tmem50b, Tsga10ip, Papss2, Sult1c2, Psmd9, Tgm2, Shox2, Matn1, Dlgap2, Plcg2, Fancm, Fam163b, Tpd52l1, Sorbs2, Dnajc18, Qki, Bglap, Cnot7, Mia, Cspg4, Arhgap27, Fcgrt,
Sdc4, Iho1, Acot6, Tmc3, Atp8b2, Synpo, Ca13, H2-T22, Slc35b2, Fgfrl1, Unc5c, Mvk, Peli2, Gfpt2, Emp3, Suz12, Hpse, Gaa, Cops7b, Apba2, Adipor1, C1qtnf7, Mpp1, Gli2, Foxp2,
Boc, Tcam1, Brpf3, Gpr153, Dad1, Frzb, Tm9sf2
